Organism: Arabidopsis thaliana
Source: Gene Ontology annotations
Aspect: molecular function
Evidence codes: EXP inferred from experiment; IEA electronic annotation

Genes annotated directly (1):
- NDC1 (NAD(P)H dehydrogenase C1): enables, EXP PMID:21844348; IEA

Genes annotated directly: enables, IEA (6):
NDB1 NDB3 NDA2 NDB2 NDA1 NDB4

GO term: NADH dehydrogenase (ubiquinone) (non-electrogenic) activity
Catalysis of the reaction: a ubiquinone + NADH + H+ = a ubiquinol + NAD+.
Identifier: GO:0120555
Parent terms: is a NADH dehydrogenase (quinone) (non-electrogenic) activity
